Organism: Homo sapiens
Source: GTRD 20.06
Method: at least one ChIP-seq meta-cluster of the factor in the promoter, -1000 to +100 bp from the transcription start site

Bound genes (75):
STARD7, PSMB3, CYLD, CYCS, SETD3, RPS6KA5, CCT3, USF3, MIR3181, ENSG00000269859, CHD8, SSBP3, ZNF628, CDKL5, ZBED5, CHD6, RBM27-POU4F3, CNNM3, GOLPH3L, PPP2R5E, RRAGC-DT, KANSL1, ENSG00000261242, ARRDC3-AS1, CCNK,
CALR, RBM27, RRAGC, MPRIP, EHBP1, NFYC, ENSG00000133961, CHCHD7, H4C4, ENSG00000262879, WDTC1, STT3A-AS1, ENSG00000224311, ZFAND6, IGSF9B, ANKHD1-DT, H4C3, ANKHD1-EIF4EBP3, H4C2, KPNB1, TSACC, OXR1, ZBED5-AS1, STT3A, CENPF,
TMCC2, NUCKS1, LINC02210-CRHR1, DGLUCY, ANKHD1, TTBK2, ANP32A, C2orf92, ACTL6A, BAZ1B, SRM, POGZ, LINC02210, DDA1, SCAI, ENSG00000186184, BCAS3, ELAVL2, CREBRF, LNX2, CEP152, PLAG1, ARRDC3, ACTR1B, ZBTB20

Factor: ZNF622 (zinc finger protein 622)
